Organism: Xenopus tropicalis
Source: Gene Ontology annotations
Aspect: molecular function
Evidence codes: IBA biological aspect of ancestor; IEA electronic annotation

Genes annotated directly (1):
- lias (lipoic acid synthetase): enables, IEA; IBA

GO term: lipoate synthase activity
Catalysis of the reaction: [[Fe-S] cluster scaffold protein carrying a second [4Fe-4S]2+ cluster] + N(6)-octanoyl-L-lysyl-[protein] + 2 oxidized [2Fe-2S]-[ferredoxin] + 2 S-adenosyl-L-methionine + 4 H+ = [[Fe-S] cluster scaffold protein] + N(6)-[(R)-dihydrolipoyl]-L-lysyl-[protein] + 4 Fe3+ + 2 hydrogen sulfide + 2 5'-deoxyadenosine + 2 L-methionine + 2 reduced [2Fe-2S]-[ferredoxin].
Identifier: GO:0016992
Synonyms: lipoic acid synthase
Parent terms: is a sulfurtransferase activity
